respiratory chain complex I
Canis lupus familiaris, Gene Ontology annotations

Respiratory chain complex I is an enzyme of the respiratory chain. It consists of several polypeptide chains and is L-shaped, with a horizontal arm lying in the membrane and a vertical arm that projects into the matrix. The electrons of NADH enter the chain at this complex.

Identifier: GO:0045271
Synonyms: NADH dehydrogenase (ubiquinone) complex; NADH dehydrogenase complex (ubiquinone); NADH-Q oxidoreductase complex
Parent terms: is a NADH dehydrogenase complex; is a respiratory chain complex; is a transmembrane transporter complex
Aspect: cellular component
Evidence codes: IBA biological aspect of ancestor; IEA electronic annotation; ISS sequence or structural similarity

Genes annotated directly (5):
- A0A8I3NCN2: part of, IEA
- ND4L (NADH dehydrogenase subunit 4L): part of, ISS; IBA; IEA
- NDUFA10 (NADH:ubiquinone oxidoreductase subunit A10): part of, IBA; IEA; ISS
- NDUFA9 (NADH:ubiquinone oxidoreductase subunit A9): part of, IEA
- NDUFAF2 (NADH:ubiquinone oxidoreductase complex assembly factor 2): part of, IEA

Genes annotated directly: part of, IBA; IEA (25):
- A0A8I3MKF7
- A0A8I3MMT1
- A0A8I3NJN4
- A0A8I3PF81
- NDUFA13 (NADH:ubiquinone oxidoreductase subunit A13)
- NDUFA2 (NADH:ubiquinone oxidoreductase subunit A2)
- NDUFA7 (NADH:ubiquinone oxidoreductase subunit A7)
- NDUFA8 (NADH:ubiquinone oxidoreductase subunit A8)
- NDUFAB1 (NADH:ubiquinone oxidoreductase subunit AB1)
- NDUFB10 (NADH:ubiquinone oxidoreductase subunit B10)
- NDUFB3 (NADH:ubiquinone oxidoreductase subunit B3)
- NDUFB4 (NADH:ubiquinone oxidoreductase subunit B4)
- NDUFB5 (NADH:ubiquinone oxidoreductase subunit B5)
- NDUFB7 (NADH:ubiquinone oxidoreductase subunit B7)
- NDUFB8 (NADH:ubiquinone oxidoreductase subunit B8)
- NDUFB9 (NADH:ubiquinone oxidoreductase subunit B9)
- NDUFS1 (NADH:ubiquinone oxidoreductase core subunit S1)
- NDUFS2 (NADH:ubiquinone oxidoreductase core subunit S2)
- NDUFS3 (NADH:ubiquinone oxidoreductase core subunit S3)
- NDUFS4 (NADH:ubiquinone oxidoreductase subunit S4)
- NDUFS5 (NADH:ubiquinone oxidoreductase subunit S5)
- NDUFS6 (NADH:ubiquinone oxidoreductase subunit S6)
- NDUFS7 (NADH:ubiquinone oxidoreductase core subunit S7)
- NDUFV1 (NADH:ubiquinone oxidoreductase core subunit V1)
- NDUFV2 (NADH:ubiquinone oxidoreductase core subunit V2)

Genes annotated directly: part of, IEA; IBA (12):
- NDUFA11 (NADH:ubiquinone oxidoreductase subunit A11)
- NDUFA6 (NADH:ubiquinone oxidoreductase subunit A6)
- A0A8I3P0U7
- A0A8I3Q3I7
- NDUFC1 (NADH:ubiquinone oxidoreductase subunit C1)
- NDUFA12 (NADH:ubiquinone oxidoreductase subunit A12)
- NDUFA3 (NADH:ubiquinone oxidoreductase subunit A3)
- A0A8I3NU45
- A0A8I3N6B7
- A0A8I3P890
- NDUFB2 (NADH:ubiquinone oxidoreductase subunit B2)
- A0A8I3MUX8

Genes annotated directly: part of, IBA (16):
A0A8I3RUB0, ND2, A0A8I3S710, NDUFA1, NDUFB1, A0A8I3NKZ9, ND3, ND1, NDUFB6, LOC119872525, ND4, ND5, A0A8I3NVJ4, A0A8I3RTM4, NDUFA5, NDUFS8
